intermediate stratum of JcPD
Mus musculus (genes given as human orthologs), Harmonizome dataset Allen Brain Atlas Adult Mouse Brain Tissue Gene Expression Profiles

Set type: tissue
Association: gene-tissue associations by differential expression of gene across tissues
Measurement: gene expression by in situ hybridization

High expression (1062):
KIF9 NPTX2 SAXO6 COLEC10 VWA3B KLRB1 PTPDC1 KREMEN1 EFHC1 CFAP157 DNAJA4 SYK TEKT1 CHRNA3 DALRD3 MYO1H TTC29 SPDEF PKIB PDAP1 TDRD1 ABCC4 MGAT4C NECAB3 CHEK2
SERPINF2 CCDC180 TM4SF1 DRC2 INSL6 PAPSS2 SERP1 DNAH9 RSPH14 DRC9 GPBP1 PAX3 ADRA2C USP53 CFAP161 PDE6C RPSA CA3 LRRC46 HARBI1 RASSF1 MAP10 ULK4 NFKB2 HOATZ
NCAPD3 DNAI3 CGA CCDC60 WDR27 HTR4 SPP2 TTC36 PRDX6 ICE2 TTC27 SLC25A41 AMN1 YWHAG DYNC2I1 WWTR1 POGLUT2 CFAP141 RFC1 FXYD3 CCDC187 TMEM67 SLC25A42 RGCC TTC16
COL5A3 RBPMS CNMD SLC39A11 LMAN1L NPR2 TRIM8 PCDHGB7 IQUB DCTN4 GPR179 DNAJC9 KLHL34 CFAP221 ENKUR AKAP14 FHAD1 ANKRD23 C2orf81 RBIS UGT2A2 ZBBX PNP PMPCA PPP1R11
MS4A8 CCDC191 EQTN TMEM107 CFAP52 DNAH12 ITM2B AKR7A2 KCTD8 GABBR1 C10orf53 BBOX1 CHCHD4 IL17D DYNLRB2 BDH2 NADK CEP112 ZMYND10 RWDD3 MIA CSPP1 RRAS SLC35E3 PLPP2
AKNA DBX1 LCTL FAM167B CFAP43 MZT1 BCAR3 KCTD14 TBC1D16 GPR151 CDHR4 ODAD2 CDH20 UCHL3 DCAF13 KRT75 RXFP4 PPIL4 STOML3 OR6N1 RPL26 DNAH6 STPG4 IFT122 ARMC3
TNFSF8 RIIAD1 LRATD2 CNPY4 NR2C2 TAC3 VCF1 ALPI FLVCR1 BRME1 SPAG8 ACOX1 SLC30A8 HIPK1 NLRC5 PSMB8 SPACA9 CFAP126 KRTCAP3 ANKDD1B PRSS35 SPA17 EME1 IL4I1 KIF27
HERPUD1 FEM1B PCNX4 C22orf23 TCTN2 GP1BB TST CABCOCO1 MMP12 LEFTY2 USH2A ZNF277 ANXA2 PDIA4 SUSD2 NRN1L IFT81 TMEM229A PPIL6 UGT2B7 ZNF23 AGBL5 CFAP410 ZNF496 EEF2KMT
PCDHGB6 KRTDAP DNAI4 JRKL LBR DNAJC3 MRPL41 IZUMO3 PRKCQ GID4 CCNL1 TTLL6 PLCG1 SMAD5 AGTRAP INMT SIX5 MRO LY6G5B SEMA3D PATZ1 CCDC89 PLEK BCLAF3 KLK14
SPEF2 LRRC3B TAF4B STXBP4 KIF13A KLK12 CCDC13 INHBE SFT2D1 ZMYM4 USP9X DNAH2 NPR1 LYST TTC4 MAU2 DVL1 RSPH4A FAM217B COL16A1 OBI1 WFIKKN2 ADPRM CACFD1 SLC71A1
DNAJA3 SULF1 TUBGCP5 WRN HK2 NXN SMYD3 DLEC1 ZNF804B PTBP1 FADS1 FAM221A GK5 SMIM5 CXorf66 MARK2 HAUS1 DNAH5 SMARCD1 LRRC18 C9orf40 ZDHHC1 TBC1D32 TTLL9 RNF114
ZSCAN26 ZNF467 GPR75 TSNAXIP1 MSL3 TEX9 PKD2L2 MAN2B2 RP2 ELK4 PDS5A MEIG1 CBFA2T3 MORN5 HYCC1 MAP3K6 ACKR5 ADGRF5 PXYLP1 WWP2 PLCB2 TMEM176B TOM1L1 HNRNPF MFSD1
ST18 FZD6 LPAR5 RPL13 RGMA DAPP1 MARCHF1 ZFYVE21 DPP4 SCARF2 TMBIM1 TEX11 SLC67A1 LRRC14B CTSC MORN3 HFE DRC1 MS4A7 CYP2C8 A3GALT2 ZNF384 RTCB CCL24 LSG1
ODAD1 GPR55 CCAR1 TLR9 SNTB1 AS3MT LRCOL1 LOC730159 IFT46 AXIN2 POFUT1 PCGF5 ZFHX4 CLPSL2 CCDC171 ZAP70 LOC100130301 SSPOP LAMC3 POR BBS1 CSRP2 PTPRA VRK1 HSD17B12
NWD2 TMEM179B SLC6A14 SNAPIN USF3 DYNLT4 GRIP1 PRG2 RCN1 SLC25A27 APOBEC2 PITX1 TXNIP NADK2 CR1L ZNF354A TEKT3 CYP2C18 SLC16A3 DEF8 TMED1 LOC728763 ZNF780A CNST UBXN10
MPZL3 GOT1L1 TRMU NTSR2 OR9A2 SUCLG2 RNF38 TBX22 CERS3 MDH1B FGG COL11A2 PLIN1 GNAT2 FADS2 FGFBP1 MSX1 CCR2 B9D1 HPSE2 HIF1AN SPACA7 C5 PRELP STK33
SAXO2 SDC2 CA9 ITGA1 DNAH11 MUSK RAB33A CLPP SAMD11 CFAP53 C20orf96 ID3 NEDD9 ABCG2 CHP2 MTRFR ALDH4A1 PCED1B ZNF777 MLF1 CCL25 RSPH3 CXCR1 TBC1D25 LRP6
UBQLNL DNAJB13 POT1 CFAP54 SLC25A18 SLC7A11 VRK2 MED16 CRX ZFP41 IFITM3 CSNK1G3 HYOU1 FAM117B OR5AR1 LPAR1 TRIM55 CHIA RHPN1 DBI MARVELD1 PLAU BCL2A1 C4orf46 ACSS1
TMEM8B LOC100652824 PRSS45P JPT2 HSP90B1 CD82 CCDC57 DRC11 PADI2 LOC102723903 BARHL2 POPDC2 TMEM87B CYP21A2 RASSF9 IRF7 KLHL22 ARV1 SPATA18 MRPL33 OR11H6 VWA3A CLTRN IRX2 FITM1
ANKRD6 FSIP1 NFAT5 CHRNB3 UBAP2 MRRF TTLL3 CRB2 MOB3A CFAP100 SNX9 TLCD2 COQ3 GUCY1B1 CBX7 SERPINB12 PTCRA RPP25 ROBO1 CIMIP5 OR1J1 WFDC1 CCR8 PCDHB5 CRYBG3
PNMA5 TULP3 DCHS1 ZKSCAN5 AGBL3 SORBS3 DUSP22 NOS2 MYF5 RP1L1 KIFC2 SEBOX FZD7 SLC10A2 CYB5D2 BEND7 PDLIM4 DNASE1 ZNF628 ASCC1 GGCX QPCTL COBLL1 ZNF726 MROH6
CNOT8 LRP4 ANKRD1 RIN3 NIPAL2 HIF3A ILK KCNH2 PPM1N REG1B LTAP1 LAT2 RAP1B CLPTM1 ANKUB1 KMT2E C11orf68 TGIF2LX DNAJC4 HUWE1 REG3A UGT3A1 IFT43 DPP7 WDFY1
AK7 F2R RHBDD1 ARL4A CLDN18 AIG1 PM20D2 CCDC97 TMEM17 AK4 VSTM2B ELFN1 FAM220A KLHL1 UGT2A1 EDDM3B SPECC1L FAM234A CERS6 ZNF354B CD109 MALL STOX2 FBXO25 COL15A1
DNALI1 ZP3 IL10RB FCGR2B BANF2 GJA5 FAM161B ODAD3 NEK8 CPD KIDINS220 CCL17 PKIA PRXL2A EPYC HGH1 EPOR NPRL3 ZBTB11 KIAA0232 DYNC2LI1 SSC4D ID1 DENND2B WBP1
SYT15 CRELD2 SLC6A12 CDC42BPG RALGAPB NAALADL2 SS18 BTG4 CPXM1 ALOXE3 OSR1 ZPLD1 EDN1 FAM169A USF2 OR10Q1 MBD3 CALML5 PPARGC1B DERL1 PTX4 PCDHGB4 NEXN WDR44 C8B
FGFBP3 LRCH2 DUSP11 CBLN2 UNC13D CLEC1A RDH10 KCTD18 MESP1 RCN2 MYCBP TMPO RHBDL1 ZNF648 ATP6V1F EBP FAM20B DDX41 FUT7 SFI1 CFH WAC HDGFL2 ZNF180 PSMG3
NIM1K ANO1 PAMR1 DDO CENPM GON4L PGAP4 DNAAF3 IL5RA HGD ETV4 GRIN2D LOC646862 BLK CCT4 HEXIM2 AHNAK PCDHB8 OR56A4 SAXO4 MRGPRG DGKZ TBKBP1 MMUT SYCP2
CD69 C1QTNF9B PRR18 PDIA2 CHST7 AJUBA WRAP53 NBAS IFT38 TBX6 RAD23B TRPM1 MYO1E OR1Q1 NDUFS4 KATNA1 DLGAP5 HEPHL1 PBK FAM13C NKTR KCNA2 PCDHGB2 FXR2 CPNE3
PAX6 RPL27 ZNRF4 OSBPL9 DMAC2L MID1IP1 OR4Q3 MAGEE2 TVP23B UTP18 TMEM54 SH2D7 FTMT HMGN1 CHST9 TLCD4 UBE2B MIF4GD MAOA ERMAP TPGS2 FLCN DYDC1 SLC39A12 CYC1
NUP98 FKBP10 ANKRD44 ELP1 LAMA5 UACA GATA5 HP ZBTB7B U2SURP DNAJC17 RPGR CWF19L2 KXD1 SCRN1 CIITA GSX2 DCTN1 PSD4 ZNF644 MMP8 B3GNT1 CASTOR2 OSM IL40
SAG SCGN NLRP9 SLC12A4 CTSA CLU POP1 HMCN1 PRPF19 ACOT1 GDF5 PLA1A EIF1AD DLX4 BRMS1L SLC51B SQLE LGI4 RSAD2 CARD19 ADGRG3 SDCCAG8 RBPMS2 CHPT1 SPMAP1
TAOK2 EPB41L1 NECAP1 PRPS2 RFX6 SRSF3 SACK1D ZNF280D NAGLU SDR42E1 SMYD4 STAG2 CLDN22 GNAI3 FFAR2 RCN3 WLS AMT ST3GAL6 ARFGAP2 MR1 MREG STK32B MTUS2 SMOC1
FAM167A PAIP2 SRD5A3 RARRES2 CEP126 MYNN PCDHGB3 GPRC5A GABPA TSPAN6 ZBTB41 ANPEP TGM6 SALL3 FREM2 RFX4 PUS10 TMTC4 PLTP ATE1 KBTBD4 EIF3L CTNNA3 NR0B1 C11orf65
TSTD2 TRIM36 CFI C1S KLHL14 LIMD1 KRT71 SH3BP4 POLR1C FLNC NANOG SHC3 TOLLIP ZNF565 ZBTB4 CDC7 RWDD2A DTX3 PLA2G4F TRAPPC14 SAXO5 CEP192 PGRMC2 RGL2 NAP1L3
TMEM74 CFAP57 FGF16 GALNT7 NT5C3A DCDC1 ZFTA TDO2 KCNH8 PRPF3 WNT5A CCNA1 NUDT22 DDX50 AQP4 HPDL LOXL4 HTR2C OR4N5 EPCIP FRMPD2 H2AC15 FCSK IFT54 DYNC2H1
SPEN PCDHGA10 REST RNF169 CARMIL1 DISP3 MTCH1 DUSP23 CRLF1 KIAA0825 ARID1B KRT17 SCNN1A NDUFA1 CAPSL MTX2 RNF111 ST8SIA2 FBXW11 TMEM37 GUCY2C VEZF1 GMNC HNF4G FARP1
MCCC1 LECT2 DNTT ZFYVE1 PTPN1 STK36 IDS PLEKHM3 ALG3 MUC15 KIZ BBS9 WNK2 TMEM266 SUCO SLC66A1 CFDP1 AMTN UBN2 SENP6 DCPS TCF7L2 COLGALT1 TMC7 RSPO4
STAT6 CD63 PFDN5 CD46 IFT52 KLHDC7A LGALS3BP STAG1 MAP3K19 OR2AG1 TNFSF4 OR51S1 HYAL4 DNAH7 MCTS1 WIF1 PRSS58 KRABD3 NDST4 GORAB MYO7A UBR3 LHFPL2 ZBTB25 LPXN
RNASE9 COG5 DUOXA2 C16orf46 ARMC10 LCN9 FCGRT CES5A LRRC63 PAM VWF ACAD10 CCNK MMP10 C12orf60 STX7 MTSS2 TCEANC OR10W1 IRX3 SLC24A1 MED25 CLPS MIOX SPRY4
LIF CCL3L3 CD209 PIGB CASKIN1 AEBP1 WDR83 MARCHF4 RSPO3 SF3A3 NUP133 NKAIN3 DCP1B TSSK4 PSME1 TYK2 FYB1 TMOD4 LRRN4 GLYCTK PAOX CDADC1 CLIP1 UAP1L1 ZFYVE16
CSDE1 TUBAL3 PLEKHG2 LYRM2 PLAC1 BRF2 REEP2 PNLIP RAB21 CERS5 ARHGAP9 MNMIP1 HINT2 LRP5 DSP ZNF585A PSIP1 KRT18 FBXO47 CYB561D2 RAD1 AHDC1 MDM4 NOTCH4 SLC35E4
SOS2 CADPS2 MINDY4 CFAP70 AGXT2 ARMCX1 SUPT4H1 KLRG2 OR4C3 SF3B2 NINJ2 HEATR6 HOXD8 UVSSA MGME1 ATG9B KRT81 PDCD1LG2 VSIG8 MCM7 RPL6 HDAC8 RLN3 PLA2G6 CHST10
SHPK SPSB3 SEMA6C PILRA IDNK PDE3A SRPX2 MIB2 CHODL RHOBTB2 KDM4D CATSPER3

Low expression (537):
MYRF, LCMT1, GLIS1, ZFAT, CD302, VCPIP1, GSTM5, RIPK2, CXCL16, CCDC14, NASP, LARP7, NAA60, TXLNA, CRISPLD2, THBD, SLC17A5, RUSC1, SLC16A8, TRAPPC1, RNPEPL1, CPAP, GPT, HTRA1, ABCC1,
SLC16A6, CNDP2, CTH, ZKSCAN8, DMRT1, KCNH3, NSUN5, EXOSC6, NIPBL, RAB7B, PRKCI, SEPTIN1, TLE6, ENTR1, PIPOX, SDF2L1, PHTF1, ABCF1, GTF2H2, PROCR, CFAP298, IQCC, MRPS18B, ST6GALNAC6, NIBAN1,
XDH, ANKRD49, BBLN, P4HA2, BRIX1, PPM1J, SRMS, UNC119B, FKBP8, PDGFB, OAZ2, TNN, SERTAD1, QTMAN, RARRES1, FAM149B1, GAB2, RANBP3, LRFN4, RAB5IF, LSM2, IL7, KRT23, CEP162, KPLCE,
PYROXD1, ARPC2, FBXL9P, THG1L, PRELID3A, TRIM54, DPF2, INTS7, ZNF750, WDR70, TMEM140, HSPA14, LRRC26, VPS4A, PPL, ZNF613, ARFIP1, CHPF, PROSER1, C5orf47, IAPP, TBX15, DVL2, MSRB2, UGT2B10,
ITGB3, NMRK1, AP4B1, GRM1, PROZ, FAR2, ABCA6, ABCA8, PCDHAC2, TTC23, NFU1, GRAMD1B, IGF2BP3, GNMT, TSGA10IP, SPDL1, AOC3, COX11, NUAK1, ATG10, CLIP4, IL22RA1, ANKS6, GTF2F2, NOAZFP,
ZIK1, GYPC, GLRA4, POLR3A, IGSF23, SLITRK5, KGD4, SAA1, EFNA3, C21orf91, KIF2C, SAMD4B, SNRPB2, ARHGEF9, ANKRD35, C1QTNF12, TMC2, BRPF3, COL4A2, CDCP2, FAT1, TSPEAR, FGFR1OP2, SH3BP5, KCNQ4,
TEX22, EZR, DUOXA1, SCN4A, PDE11A, GEN1, TIPIN, NFYB, MAP3K13, GSDMA, RNF40, EVC2, DFFA, POLD4, SLC16A14, HNRNPU, NRTN, ELOC, CRY2, DGLUCY, BNIP1, CENPI, TRAF4, UBA7, TENM4,
CAVIN2, ACADS, POLR3GL, STN1, NPHP4, ERCC4, PCMTD1, C1orf116, C3orf38, RNF167, P2RX3, MSLN, ZNF143, AKAP3, SARS2, PDE10A, SHB, TNF, CRHR2, TUT7, SYCN, SLC25A30, BAX, NT5C1B, CCL21,
PRR14L, ADRB2, WDR11, GPX6, SYNRG, BICDL1, MAIP1, AMELY, CDYL, CSNK2B, CCKAR, TRMT5, ZCCHC4, RNF139, MET, ZC3HC1, FCMR, UBE2G2, BCKDK, PTPN22, TXN, MRPS12, APBA2, KCNH5, AMZ1,
SIRT5, CIB3, TAS2R1, ANGPTL2, SLAMF7, MED23, ZNHIT1, HCN1, CREM, METRNL, MYBPH, ZYX, ANKRD16, SYCE2, TMEM128, MUC13, MRPL12, TIMD4, GALNT11, APBB2, POF1B, NOG, PPP1R9B, SERINC3, DNAAF2,
LRRC73, ACAP3, PCDHB14, HNF1A, PLET1, CRACR2A, PHLDA2, TCAF2, ETV3, SURF2, SLC27A3, NTRK3, USP13, TRIB2, EPC2, SIRT3, TXNL4A, KMT5C, OSGIN2, CDV3, SBSN, ZNF112, USP48, ZDHHC13, OXTR,
KIT, PARP3, PRR3, ARC, JARID2, SALL1, GPATCH2L, RAB29, BID, MSGN1, DDX27, TRMT61A, CCN2, HDLBP, TEAD4, CENPN, B3GNT8, METTL6, S100A5, G0S2, CSNK1D, EEF1AKMT1, LMO2, CTF1, TMEM147,
WARS2, LSM4, NEUROD4, NEK2, ERICH6, TM6SF1, NRAS, HAS3, ZIC4, MYO5B, LAMA3, CAND1, PAICS, SLC45A1, BUD23, IFIT2, HENMT1, GABRP, SOST, ATG9A, CHRNA10, THTPA, CHD1, ZNF148, XRCC6,
CYP1A2, SLC12A8, PCDHB12, PPP2R2A, KLK7, NLRC3, DACH1, TSSK1B, TIMM50, PDCL, GDNF, SNRNP27, TRMT6, ZDHHC16, SYTL5, SSTR3, GPAT2, EVA1C, TRDMT1, TLE1, GPATCH1, MRPS35, JADE1, TNPO3, S1PR4,
WDR73, CRABP2, GTF2H1, PCDHB2, P2RX4, MICU1, NFIL3, TMEM101, NAPA, APOM, MICAL2, CEP290, DLX1, GSTO1, HELQ, PRPH, NANOS2, PHACTR1, PEX14, FHL2, TSSC4, PRRG4, HHIPL1, RYK, TLR8,
ABCC6, TMEM131, CTNND2, PDCD11, CCBE1, MAP3K1, ANTXRL, SIL1, SERINC4, ZNF362, GET3, SPC24, GANC, SLC28A2, RBCK1, C1orf146, CSRNP1, SKIDA1, RPH3A, IL18BP, COPS8, KIF21B, LRRIQ1, SAMD15, GALK1,
CCDC198, NEUROG1, PSMB2, FGF20, MAPKAP1, OTULINL, CYFIP2, NLRP10, TFEC, FDX1, COQ5, BMAL2, PCDHB11, CCDC157, IGSF3, ULK1, MRPS21, APLF, TBL3, PCTP, TRPM5, LAMB3, CHRND, SLC11A2, ASIC5,
TSLIG3B, P2RY2, CACNB4, HTR7, NFASC, IPO13, ADAMTS8, SIX1, ACTB, TRAPPC2L, TCTA, AZIN1, TENT4A, MED31, PKP3, CHRNA1, DEPP1, VWA2, ZBTB38, CIAPIN1, INSR, RPS6KL1, CYP4F8, MELK, GBA1,
PLEKHA1, SLC25A22, SOX21, NR1H3, OSBPL6, JMJD4, EI24, DEXI, CCL20, KLHL24, ZRANB3, MTF1, MOS, TMEM139, FPR2, COMMD9, HNRNPH2, FANCM, RRAGA, BRMS1, YIPF6, CIMAP2, IFT74, DKKL1, FAM171A1,
FAM199X, PPP2CA, KAT14, ST8SIA5, CDK1, BOLL, LCOR, SPATA19, PPME1, PCDHA12, TMEM143, FOSL2, KCNV1, SBNO1, LDB2, FBXO8, ELK1, FRZB, IL17RD, P3H1, FGF9, HAPSTR1, TRAPPC2, ATP12A, URB2,
KRT7, OR51D1, GLS, LGALS2, KIN, TLN2, CPVL, ARHGAP25, UBE2E2, PPP1R7, HOXB8, BFAR, ZNF691, PRSS12, NXNL2, RUNDC1, CD226, PRSS16, XPA, OR13G1, CEP57L1, MCRS1, KASH5, COL20A1, BRD3,
ABCC8, NIT1, QPCT, TAS2R14, PAK6, C1QBP, HNF1B, SH3TC2, MRPL3, GDF2, RARB, PHF12
